Organism: Homo sapiens
Source: DrugCentral

Targets (4):
- HTR1A (5-hydroxytryptamine receptor 1A): pKd 5.3; gpcr
- KCNH2 (potassium voltage-gated channel subfamily H member 2): pIC50 4.1; ion channel
- MAOA (monoamine oxidase A): inhibitor; mechanism of action; pKi 8.3; enzyme
- MAOB (monoamine oxidase B): pKi 5.97; enzyme

Compound: moclobemide
